Organism: Homo sapiens
Source: Enrichr library Orphanet Augmented 2021
Set type: genes associated with a disease
Resource: http://www.orphadata.org/

Genes (110):
ADCY5 FGFR3 MYH14 CDK18 MYO7A CRB2 USH1K ESPN KIF1A CKMT1B KNDC1 GAL3ST1 KCNQ2 FGFR2 CRHR1 SEMA6A SHD PRR36 B4GALNT3 BRSK2 PCDH15 TMEM74B EPHX2 ADGRL1 CACNA2D2
MUC3A PNCK CNTFR FXYD6 RALGPS1 AC007325 SHC2 USH1C SYT7 IGSF9 RAB11FIP4 YBX2 IGLON5 RYR1 CACNA1B PROM1 IGSF21 SGK2 TMEM63C SLC8A2 PCDH1 SMIM10L2A COBL CHGA CDH22
CAMSAP3 HCN4 EPHA8 LRRC4B CELF3 FAAH KCNC3 MAPK4 SOWAHA WNK2 LGI4 PRKCZ OGDHL C2orf72 PRIMA1 HID1 TTBK1 RAP1GAP CKMT1A CHRNA4 FBN3 DACT2 SCN4B PLEKHH1 VANGL2
SEMA4G CGN MCF2L ESPNP PPP1R1B ENHO LMTK3 CACNA1H CARMIL3 PDE9A SRCIN1 NOS2 EFNA2 CDH23 MGAT3 COL26A1 LINGO1 KLHDC8A PLEKHA7 MAP7 SEMA5B CADM4 USH1H SYT13 TOX3
TJP3 DSCAML1 CDHR1 USH1G PPP1R1A ZDHHC11B CIB2 USH1E LMTK1 NDRG2

Gene set: Usher syndrome type 1 ORPHA:231169
